Organism: Homo sapiens
Source: CellMarker 2.0
Tissue: Bone marrow
Condition: Hepatocellular Cancer

Marker genes (1):
- CD14 (CD14 molecule): experiment (PMID 26287250)

Cell type: Macrophage, Bone marrow, Hepatocellular Cancer
Cell Ontology: CL:0000235
Papers: Identification of Recurrence-Related microRNAs from Bone Marrow in Hepatocellular Carcinoma Patients. Journal of clinical medicine 2015 (PMID 26287250)
